Organism: Homo sapiens
Source: Harmonizome dataset GO Biological Process Annotations 2023
Set type: biological process
Association: gene-biological process associations from curated gene annotations
Measurement: association by literature curation

Genes (8):
- GCK (glucokinase)
- LEP (leptin)
- LEPR (leptin receptor)
- MT3 (metallothionein 3)
- NR4A3 (nuclear receptor subfamily 4 group A member 3)
- SIRT1 (sirtuin 1)
- STAT3 (signal transducer and activator of transcription 3)
- UGCG (UDP-glucose ceramide glucosyltransferase)

Gene set: cellular response to leptin stimulus
Any process that results in a change in state or activity of a cell (in terms of movement, secretion, enzyme production, gene expression, etc.) as a result of a leptin stimulus. Leptin is a hormone manufactured primarily in the adipocytes of white adipose tissue, and the level of circulating leptin is directly proportional to the total amount of fat in the body. It plays a key role in regulating energy intake and energy expenditure, including appetite and metabolism. (Gene Ontology, GO_0044320)
Link: http://amigo.geneontology.org/amigo/term/GO_0044320
